head development
Canis lupus familiaris, Gene Ontology annotations

The biological process whose specific outcome is the progression of a head from an initial condition to its mature state. The head is the anterior-most division of the body.

Identifier: GO:0060322
Parent terms: is a animal gross anatomical part developmental process
Child terms with annotated genes: brain development (228); head morphogenesis (12); face development (14)
Aspect: biological process
Evidence codes: IEA electronic annotation

Genes annotated directly: involved in, IEA (7):
CCDC32, CHD7, FLRT3, IL11RA, LDB1, LHX1, STRA6

Further genes annotated to more specific terms (238):
A0A8I3MU88, ABCB6, ADGRG1, AKIRIN2, AKNA, AMIGO1, AMIGO2, AMIGO3, ANAPC7, ANKRD11, APOD, AQP1, ARL13B, ASCL1, ATF2, ATF5, ATP6AP2, ATXN1, ATXN1L, BAG6, BGLAP, BLOC1S2, BMP7, BPTF, BRINP1,
BTBD3, C12orf57, C21orf91, CBLN1, CCDC141, CCDC85C, CDK5R1, CDK5RAP2, CEND1, CENPF, CEP120, CHD5, CHD8, CIC, CITED1, CLN5, CLP1, CNTN1, CNTN2, CNTN3, CNTN4, CNTN5, CNTN6, CNTNAP2, COL4A1,
CRISPLD1, CRISPLD2, CSF1R, CTNNA2, CTNNB1, CX3CR1, CXCR4, DAB2IP, DCT, DHX37, DIAPH1, DISC1, DIXDC1, DMBX1, DNAJC30, DRAXIN, DSCAM, DSCAML1, ECE2, EDNRA, EML1, EMX1, EMX2, EN1, EOMES,
EP300, EPHA7, EPHB2, EPHB3, ERBB4, FAIM2, FEZF2, FOXB1, FOXG1, FOXJ1, FOXP2, FZD4, GIT1, GIT2, GPR158, GRHL2, GRID2, GSK3B, GSX2, HAP1, HES5, HESX1, HOOK3, HSD17B7, HSPA5,
HSPG2, INHBA, JHY, KCNA1, KIF14, KIF26A, LAMA1, LHX6, LHX8, LMTK1, LMX1A, LOC100855552, LRP6, LRRK2, MACO1, MACROD2, MACROH2A2, MAST1, MATCAP1, MCPH1, MEIS1, MEIS2, METTL14, MFSD2A, MINK1,
MSX1, NARS1, NAV2, NDEL1, NDNF, NEUROD2, NEUROG1, NEUROG2, NFASC, NFIB, NIPBL, NKX2-6, NNAT, NOG, NOTO, NRP2, NUMBL, OGDH, OPHN1, OTX1, PALS1, PAX4, PBX1, PBX2, PBX3,
PCDH18, PCM1, PHACTR1, PLXNA1, PLXNA3, PLXNA4, POU3F1, POU3F2, POU3F3, POU3F4, PPT1, PRICKLE1, PROP1, PROX1, PTCHD1, PTF1A, QARS1, RAPGEF2, RTN1, RTN2, RTN3, RTN4, RTN4RL1, RTN4RL2, SALL1,
SALL3, SCT, SDK2, SEMA3A, SEMA3E, SEMA4C, SEMA6B, SETD1A, SEZ6, SEZ6L, SEZ6L2, SHANK3, SIN3A, SIX3, SLC1A1, SLC6A17, SLC6A4, SLIT2, SMC2, SMG9, SMO, SOX11, SOX12, SOX14, SOX15,
SOX21, SOX3, SOX4, SRGAP2, SUN1, SUN2, SZT2, TACC1, TACC2, TACC3, TBR1, TGFB1, TGFB2, TGFB3, TGFBR2, TMX2, TOX, TRAPPC9, TRNP1, TTBK2, TUBGCP2, UFC1, UQCRQ, UTP3, VAX1,
VAX2, VPS51, WDR62, WHRN, WNT1, WNT2, WNT2B, WNT3A, WNT5A, ZIC1, ZMIZ1, ZNF335, ZNF365
